# Inflammatory Bowel Diseases

Organism: Homo sapiens
Source: Harmonizome dataset dbGAP Gene-Trait Associations
Set type: trait
Association: gene-trait associations curated from genetic association studies
Measurement: genetic association by data aggregation from genome-wide association and other genetic association studies

Genes (35):
- ZGPAT (zinc finger CCCH-type and G-patch domain containing)
- NOD2 (nucleotide binding oligomerization domain containing 2)
- IL23R (interleukin 23 receptor)
- ATXN2L (ataxin 2 like)
- HORMAD2 (HORMA domain containing 2)
- ZMIZ1 (zinc finger MIZ-type containing 1)
- TNFSF15 (TNF superfamily member 15)
- ATG16L1 (autophagy related 16 like 1)
- CACNA1C (calcium voltage-gated channel subunit alpha1 C)
- ZNF532 (zinc finger protein 532)
- CLSTN2 (calsyntenin 2)
- CYLD (CYLD lysine 63 deubiquitinase)
- NCF4 (neutrophil cytosolic factor 4)
- BRINP3 (BMP/retinoic acid inducible neural specific 3)
- SULF2 (sulfatase 2)
- CIBAR2 (CBY1 interacting BAR domain containing 2)
- TEX41 (testis expressed 41)
- SAG (S-antigen visual arrestin)
- ALPK1 (alpha kinase 1)
- RASGRF1 (Ras protein specific guanine nucleotide releasing factor 1)
- OR2AT1P (olfactory receptor family 2 subfamily AT member 1 pseudogene)
- EPS8L2 (EPS8 signaling adaptor L2)
- TOGARAM1 (TOG array regulator of axonemal microtubules 1)
- RARRES2 (retinoic acid receptor responder 2)
- LRRC61 (leucine rich repeat containing 61)
- PRICKLE2 (prickle planar cell polarity protein 2)
- STXBP4 (syntaxin binding protein 4)
- SEMA6D (semaphorin 6D)
- RBFOX1 (RNA binding fox-1 homolog 1)
- CSMD2 (CUB and Sushi multiple domains 2)
- CUX1 (cut like homeobox 1)
- ZNF432 (zinc finger protein 432)
- TEC (tec protein tyrosine kinase)
- GALNTL6 (polypeptide N-acetylgalactosaminyltransferase like 6)
- TMTC2 (transmembrane O-mannosyltransferase targeting cadherins 2)
